# negative regulation of pancreatic amylase secretion

Organism: Rattus norvegicus
Source: Gene Ontology annotations
Aspect: biological process
Evidence codes: IMP mutant phenotype

Any process that stops, prevents or reduces the frequency, rate or extent of pancreatic amylase secretion.

Genes annotated directly (1):
- Madd (MAP-kinase activating death domain): involved in, IMP PMID:23702376

Identifier: GO:1902277
Synonyms: down regulation of pancreatic amylase secretion; down-regulation of pancreatic amylase secretion; downregulation of pancreatic amylase secretion
Parent terms: is a negative regulation of protein secretion; is a regulation of pancreatic amylase secretion
Regulates: negatively regulates pancreatic amylase secretion
